STC1
Homo sapiens, miEAA, miRTarBase mature

microRNAs (17):
hsa-miR-6780a-3p hsa-miR-3183 hsa-miR-7111-3p hsa-miR-489-3p hsa-miR-6881-3p hsa-miR-5193 hsa-miR-5195-5p hsa-miR-4667-3p hsa-miR-4469 hsa-miR-6749-3p hsa-miR-2276-5p hsa-miR-6887-3p hsa-miR-4723-3p hsa-miR-1236-3p hsa-miR-6769b-3p hsa-miR-6515-3p hsa-miR-642a-5p
